GAD Gene-Disease Associations
Organism: Homo sapiens
Source: Harmonizome
Gene-disease associations curated from genetic association studies

F2, F5, G6PD, HP, MTHFR (glucosephosphate dehydrogenase deficiency; A carbohydrate metabolic disorder that is characterised by abnormally low levels of glucose-6-phosphate dehydrogenase (abbreviated G6PD or G6PDH). (Human Disease Ontology, DOID_2862))
F2, F5 (neoplasms; recurrence; thromboembolism; thrombophilia; upper extremity deep vein thrombosis; disease cluster belonging to disease group cancer (Genetic Association Database))
APC (adenomatous polyposis coli; duodenal neoplasms; jejunal neoplasms; disease cluster belonging to disease group cancer (Genetic Association Database))
CYP2C19 (angina, unstable; myocardial infarction; unstable angina; disease cluster belonging to disease group cardiovascular (Genetic Association Database))
BCL11A, HBG2, HBS1L, MYB (anemia, sickle cell; sickle cell anemia; thalassemia; disease cluster belonging to disease group hematological (Genetic Association Database))
F2, F5 (factor v deficiency; hypoprothrombinemias; protein c deficiency; protein s deficiency; pulmonary embolism; thrombophilia; venous thrombosis; disease cluster belonging to disease group unknown (Genetic Association Database))
CCR5 (neoplasm, residual; precursor b-cell lymphoblastic leukemia-lymphoma; disease cluster belonging to disease group cancer (Genetic Association Database))
MIR146A, NLRP3, TLR4 (chlamydia infections; fallopian tube diseases; disease cluster belonging to disease group infection (Genetic Association Database))
CASR, VDR (kidney calculi; recurrence; disease cluster belonging to disease group renal (Genetic Association Database))
TP53 (carcinoma, squamous cell; papillomavirus infections; skin neoplasms; squamous cell carcinoma; tumor virus infections; disease cluster belonging to disease group cancer (Genetic Association Database))
CETP, GCKR, LPL, MC4R (waist circumference and related phenotypes; disease cluster belonging to disease group metabolic (Genetic Association Database))
APOE (alzheimer disease; alzheimer's disease; aphasia, primary progressive; dementia; nerve degeneration; disease cluster belonging to disease group neurological (Genetic Association Database))
ADH1B (fetal alcohol syndrome; syndrome; fetal, alcohol (dysmorphic); disease cluster belonging to disease group unknown (Genetic Association Database))
HBG2 (increased expression of the g gamma and a gamma globin; disease cluster belonging to disease group immune (Genetic Association Database))
CRP (endometrial neoplasms; insulin resistance; obesity; disease cluster belonging to disease group cancer (Genetic Association Database))
ICAM1, PECAM1 (coronary heart disease, transplant associated; disease cluster belonging to disease group cardiovascular (Genetic Association Database))
MTHFR (anemia; drug toxicity; lymphoma, non-hodgkin; precursor cell lymphoblastic leukemia-lymphoma; thrombocytopenia; disease cluster belonging to disease group hematological (Genetic Association Database))
MYOC (primary open angle glaucoma; OMIM mapping confirmed by DO. [SN]. (Human Disease Ontology, DOID_1070))
NOS3 (coronary artery disease; diabetes mellitus; obesity; disease cluster belonging to disease group cardiovascular (Genetic Association Database))
SMN1 (two major non-ribosomal nucleolar proteins and its implication; disease cluster belonging to disease group other (Genetic Association Database))
F2, F8, MTHFR (retinal vascular occlusive disease; disease cluster belonging to disease group other (Genetic Association Database))
ATP8B1 (greenland familial cholestasis; disease cluster belonging to disease group other (Genetic Association Database))
CNGA3, CNGB3, GNAT2 (color vision defects; retinal degeneration; disease cluster belonging to disease group cancer (Genetic Association Database))
ACP1 (endometriosis; hypersensitivity; disease cluster belonging to disease group reproduction (Genetic Association Database))
MBL2 (central nervous system diseases; hiv infections; disease cluster belonging to disease group infection (Genetic Association Database))
IFNG (fractures, bone; osteoporotic fractures; disease cluster belonging to disease group metabolic (Genetic Association Database))
GSTP1, HMOX1, TNF (malaria, falciparum; malaria, vivax; disease cluster belonging to disease group infection (Genetic Association Database))
CDKN2A (brain ischemia; heart diseases; stroke; disease cluster belonging to disease group cardiovascular (Genetic Association Database))
IL10, IL1RN (bacteremia; meningococcal infections; disease cluster belonging to disease group infection (Genetic Association Database))
RHD (atherosclerosis, coronary; cirrhosis, alcoholic; disease cluster belonging to disease group cardiovascular (Genetic Association Database))
